Pathway: General transcription regulation
Species: Rattus norvegicus
Database: PANTHER Pathway, Enrichment Map gene sets
Identifier: P00023
Note: members projected from human orthologs

Genes (25):
- Brf2 (BRF2 general transcription factor 3B subunit)
- Gtf2a1 (general transcription factor 2A subunit 1)
- Gtf2a1l (general transcription factor 2A subunit 1 like)
- Gtf2a2 (general transcription factor 2A subunit 2)
- Gtf2b (general transcription factor IIB)
- Gtf2e1 (general transcription factor IIE subunit 1)
- Gtf2e2 (general transcription factor IIE subunit 2)
- Gtf2f1 (general transcription factor IIF subunit 1)
- Gtf2f2 (general transcription factor IIF subunit 2)
- Gtf2h3 (general transcription factor IIH subunit 3)
- Gtf2h4 (general transcription factor 2H subunit 4)
- Mterf2 (mitochondrial transcription termination factor 2)
- Polr2c (RNA polymerase II subunit C)
- Polr2f (RNA polymerase II, I and III subunit F)
- Polr2h (RNA polymerase II, I and III subunit H)
- Taf11 (TATA-box binding protein associated factor 11)
- Taf1c (TATA-box binding protein associated factor, RNA polymerase 1 subunit C)
- Taf2 (TATA-box binding protein associated factor 2)
- Taf6 (TATA-box binding protein associated factor 6)
- Taf7 (TATA-box binding protein associated factor 7)
- Taf8 (TATA-box binding protein associated factor 8)
- Taf9 (TATA-box binding protein associated factor 9)
- Taf9b (TATA-box binding protein associated factor 9b)
- Tbpl1 (TATA-box binding protein like 1)
- Ttf1 (transcription termination factor 1)
